positive regulation of insulin receptor signaling pathway (GO:0046628)
Mus musculus, miEAA, GO Annotations mature

microRNAs (1):
- mmu-miR-99a-5p
